Organism: Caenorhabditis elegans
Source: Gene Ontology annotations
Aspect: biological process
Evidence codes: IBA biological aspect of ancestor; IMP mutant phenotype

Genes annotated directly (8):
- rab-6.2 (Ras-related protein rab-6.2): involved in, IMP (has input glr-1) PMID:22213799
- nipa-1 (Magnesium transporter NIPA2): involved in, IMP PMID:19091982
- unc-22 (Twitchin;non-specific serine/threonine protein kinase): involved in, IMP PMID:25851606
- sol-1 (Suppressor of lurcher protein 1): involved in, IMP PMID:24094107
- hpo-9 (BTB/POZ domain-containing protein 9): involved in, IBA
- glr-1 (Glutamate receptor 1): involved in, IMP PMID:24094107
- eat-4 (Major facilitator superfamily (MFS) profile domain-containing protein;putative vesicular glutamate transporter eat-4): involved in, IMP PMID:24094107
- mak-1 (MAP kinase-activated protein kinase mak-1): involved in, IMP PMID:25851606

GO term: adult locomotory behavior
Locomotory behavior in a fully developed and mature organism.
Identifier: GO:0008344
Synonyms: adult locomotory behaviour
Parent terms: is a locomotory behavior; is a adult behavior
